GO0007042 lysosomal lumen acidification
Homo sapiens, miEAA, miRWalk GO mature

microRNAs (14):
- hsa-miR-16-5p
- hsa-miR-7-5p
- hsa-miR-320a-3p
- hsa-miR-192-5p
- hsa-miR-877-3p
- hsa-miR-339-5p
- hsa-miR-215-5p
- hsa-miR-124-3p
- hsa-miR-15b-5p
- hsa-miR-615-3p
- hsa-miR-29c-3p
- hsa-miR-26b-5p
- hsa-miR-29a-3p
- hsa-miR-324-5p
